Organism: Homo sapiens
Source: GTRD 20.06 (part 7 of 10)
Method: at least one ChIP-seq meta-cluster of the factor in the promoter, -1000 to +100 bp from the transcription start site

Bound genes, continued:
TPRA1, ENSG00000250535, CYP51A1-AS1, MSL3, CSRP1-AS1, RPL10, AD000671.3, OR9A2, RNU6-675P, FOXO4, DSP-AS1, IFRD1, ZBTB7A, IFT172, ZNF263, CCDC59, TARBP2, CCR6, GALNT7, MAPK8, VRK1, RNF157, HLF, TRMT61B, ENSG00000253677,
STAB2, TFF1, SLC5A6, ENSG00000254887, NADK, ENSG00000256056, SLC22A15, ZCCHC2, THTPA, LIN28B, WDR11, NCOA5LP, BRK1, RPL7, MRPL57P7, EGFL7, ENSG00000248222, AC026585.1, AP000894.3, RNA5SP242, DDR1, GAREM2, NAA10, GPRC5B, NUP107,
LOC124904434, ZNF622, ENSG00000218213, USP30, ADGRB2, ATXN7L3-AS1, RPL5P8, GCC2, GPR61, FAM149B1, ENSG00000259098, ENSG00000215881, WASH3P, AC090116.1, MOV10, UNC93B1, AC025183.3, SYVN1, GLDN, TSC22D2, PHF24, RPL27P4, GTF3C2-AS2, TRPM7, AC068880.2,
AMDHD1, ENSG00000239552, PIEZO1, BMS1, FAM117A, ENSG00000225209, AC106874.1, ABHD16B, ENSG00000227625, WIPI1, PTPRD-DT, AC012456.2, HSPA1L, HMGN1P8, NSUN4, CCDC88B, ENSG00000214347, ENSG00000272057, AFG1L, CLDN5, ENSG00000238058, ENSG00000224003, CPM, PITX2, LINC02658,
COMMD7, HES1, ABR, RETREG1-AS1, CGB1, DCLRE1A, ENSG00000258440, ARMCX4, TSNAX, AC116337.3, GRM7, DRD4, PROX2, AC007563.2, SNORA70I, PDXP-DT, LINC00929, RNU1-75P, RN7SKP231, RNA5SP198, ARF1, RPLP0P6, ENSG00000279837, ITCH, RORB,
AL645941.1, TMEM35B, ARFIP1, ORMDL1, RN7SKP3, VTRNA2-1, ENSG00000264860, ENSG00000260411, TPI1P2, METTL5P2, ENSG00000216331, TAF9B, GBP6, MERTK, ENSG00000279655, ENSG00000203706, PLCD3, RPL31P7, ENSG00000276972, ENSG00000220483, SKA2, PPCS, PARGP1, LINC01519, LIG1,
ME3, GJD2, NUDT19P5, ENSG00000267905, TSHZ1, NT5DC3, PIWIL3, ENSG00000231113, ENSG00000224128, ESR1, ENSG00000214695, SLC60A1, SVIL, PTGES2-DT, ARID5A, GPNMB, RPL7AP10, NEFHP2, LGALS12, ENSG00000259450, RPL10P8, ENSG00000276397, IGDCC3, MIR657, TRIM49D1,
VCPIP1, PSMC3, ENSG00000261575, MIR149, AL354824.1, NEDD9, LINC03152, LOC124906346, ACTG1, BANF1, MEAK7, MTND6P24, AL590609.3, MDH1B, ENSG00000233529, RNA5SP23, DGCR8, RPL37A, BTBD10, AC004882.2, NKX2-3, ENSG00000229815, NTS, ZNF322, HMGN3-AS1,
H3C10, AC114550.2, ENSG00000197536, SOX7-AS1, VMA22, AC242842.1, CCNO, TRAJ18, ENSG00000269032, CNIH3-AS2, PRR15, METTL8, PSME4, TRMT10B, CFDP1, ENSG00000248159, PMPCB, MIATNB, MID2, REPIN1, GRIP1, ENSG00000229961, ADORA2B, ITGBL1, MXD1,
STK31, MBL2, INPPL1, SAMD4A, AC137579.2, CD84, ENSG00000170919, ENSG00000283331, ENSG00000223398, SUPT3H, LINC01410, ENSG00000279029, NINJ2-AS1, ENSG00000231711, KBTBD6, B3GNT2, AP3B1, CHL1, NDUFB2-AS1, UBE2Q2P1, SKIC2, TOGARAM2, PCSK4, SYS1-DBNDD2, FOXP1,
AC025265.3, PITPNC1, RUFY2, SKOR2, FSAF1, PNMA2, ASH1L, PXN, SYCE2, MIXL1, DHCR24, ENSG00000201395, UMPS, MGME1, NAMPT-AS1, ENSG00000232202, DNAJA4-DT, PRKAB1, TDRD15, CASP3, XRCC6, SNIP1, OXA1L-DT, EPHA3, SYNCRIP,
AP001439.1, SERP1, VPS13B-DT, ENSG00000241990, EMG1, LRRC57, PTPN7, IKBKE, ZNF91, EPHX2, AC069148.1, C2CD4C, VN1R6P, LOC100421122, THSD4, LINC01646, AC073343.2, ARSI, PIM1, TRO, AL157400.5, HMBOX1, ENSG00000225264, GTF2H2C, ENSG00000228477,
POLR3B, GFPT1, ZNF211, MIR6826, SBDSP1, PPAT, SUFU, SLC7A14, CFI, ENSG00000279142, RPL26P35, ENSG00000277542, AL031598.1, LOC124900370, ENSG00000178734, TRPM4, RPL12, AMER1, RNU6-667P, ENSG00000253460, CHODL, ENSG00000270177, ZNF207, RNF121, ENSG00000267227,
IGHVII-28-1, ENSG00000260865, GSK3A, ENSG00000277981, FPR2, MIR4637, CNTNAP3B, ENSG00000279610, KCNC1, NLGN1, CYFIP2, BORCS5, FAM168B, CCNG1, AC136469.1, ENSG00000271980, NOX5, PARP14, MDP1, AMPD3, KIAA1210, AL135905.1, RRP8, RHOA, SLC36A4,
PPP1R27, MAP1LC3B, LOC100419928, RABL6, KCNQ5, ENSG00000259109, OTP, TM4SF19-AS1, AADAC, HEBP2, AC093864.1, MTCYBP15, AC020663.3, AKNA, SYT13, KCNV1, SFRP5, NUDT16L1, PHACTR3-AS1, ENSG00000270775, ENSG00000200084, MIR4251, INTS8, LNX2, AC104187.1,
RN7SL25P, ENSG00000283000, LOC105371335, ZNF76, COX5B, ENSG00000271991, ZNF491, ADGRA1, ENSG00000243368, PHKA2, ALOX12B, ZNF177, MIR6077, NUDT6, HBP1, PLPPR1, MYORG, CPNE1, TRAJ19, LOH12CR2, WIZ, ENSG00000233270, SSBP4, AF129075.2, RNU1-155P,
ASB18, AL356489.1, RPL3L, ENSG00000259709, AMACR, ST13P19, MIR1276, LOC101060119, DDX43P3, HPX, MYH9-DT, AL078587.1, CST13P, RPS16, RASSF3-AS1, ENSG00000164616, AC011473.1, ZNF155, CTSF, NLRP1, PLA2G3, PARPBP, HABP2, ENSG00000236636, AC090907.1,
F3, FRG2MP, MTHFD2, MIR4456, GVQW3, CPE, SOX9-AS1, RNU6-1092P, PRPSAP2, ENSG00000236141, ARPC3, CCP110, ENSG00000256972, CNTRL, LCLAT1, IKBKB, CCDC146, ENSG00000274269, ENTREP2, KPNA2P1, RFKP3, AC058791.1, AC026691.1, CA7, ZNF671,
LINC01609, MC2R, SUGT1P3, LMNB2, MDH1, KLHDC8B, PLEKHH1, GTPBP6, PIGZ, LAMA2, SH3BGR, PITPNB, PRAMEF2, AC027348.1, EPHA4, RNU4-1, SH3GL2, AP001970.1, PTPN21, MIR5695, AL021707.6, CD72, PDP1, CPXM1, GTF3C3,
AL355994.3, PTPRT-DT, ZNF692-DT, ENSG00000231916, AC100810.3, MIR3180-5, ZNF202, TMEM216, CDCP1, RD3L, NCAM1-AS2, ROCK1, DDX3X, ENSG00000279109, MIR6891, PPM1F, DPEP2, ENSG00000254909, CATSPER1, MRPS35, C1orf74, LOC100422497, LOC124905134, FOXI2, MED15P3,
ENSG00000271421, LPL, REELD1, GABRA5, ENSG00000277427, ENSG00000234863, MAPK6-DT, FRZB, PPTC7, PATZ1, LINC02432, NPIPB2, ENSG00000217447, ENSG00000228611, ENSG00000251521, ZWINT, RNU6-392P, ENSG00000281657, FGD3, LRRC74B, BKGD, BCL2L12, MAP6, VTN, ENSG00000267472,
CLPSL2, ENSG00000279114, NIPSNAP1, ENSG00000271616, KRT79, AQP4, CT62, LOC105372321, MIR5700, EFHD2, SCN8A, CHMP3-AS1, LINC01746, LRRFIP2, ENSG00000266283, THBS3-AS1, PLXND1, TCEANC2, VSTM2B-DT, HEATR1, TLCD4, TRBV7-1, MRPL57, GRK5, ENSG00000226853,
CDC42SE2, TBC1D1, GALNS, ENSG00000280053, ATP5MC1, COQ6, MEIS1-AS2, EPCIP-AS1, RIC3-DT, GTSF1, SNHG35, PEX2, KRTAP4-5, TMEM14C, ENSG00000233870, ENSG00000260007, GKN1, ENSG00000244247, PIGB, AL645939.4, SLC30A6, CCDC24, ZNF83, FHDC1, VCF2,
RPS6KC1, RPS26, NMU, CFAP418-AS1, LINC01970, GPATCH4, AC027801.1, FGF8, PMPCA, TMEM178B, CPS1, RXRA, ENSG00000242771, ENSG00000215067, DNAH2, GEMIN8, EIF3J-DT, CLDN18, AL591895.1, BTNL9, LINC02846, RTBDN, TM2D3, NXF1, TRBJ1-5,
ENSG00000253889, SNCAIP-AS2, ZNF417, MAFB, COA3, CCDC126, SNORA49, ZNF649, LOC105372725, MIR646, CHI3L2, MYH16, KCNIP2, ENSG00000233203, ENSG00000283339, ENSG00000225675, SSU72-AS1, AP001360.1, MOXD2P, PSMD5, DAND5, TJP3, TXNDC12, C17orf100, ENSG00000266865,
ALOX12, PTPN23-DT, SIDT1, SLC26A9, EMC2, PCYT1A, OS9, CLN8-AS1, AP001625.1, SWAP70, AC127496.5, RASSF5, MTND6P10, LNPEP, ENSG00000268070, PRKACA, PRSS51, ETFBKMT, ENSG00000216360, LOC124905265, ENSG00000237669, CENPA, ALDOC, ENSG00000259121, ENSG00000224447,
RAG1, PCM1, ENSG00000238224, SINHCAFP3, MRGBP, POU3F4, INO80C, ZNF75D, ANKMY2, PRB2, IPPK, ENSG00000241661, RNU1-101P, DFFB, ARFGEF1, ENSG00000235594, HIF3A, ENSG00000261226, THAP12P3, ENSG00000280607, ZNF141, UTP3, ENSG00000237121, ZNF470, ENSG00000219992,
PSG5, ACOT9, FITM2, DOK4, TMEM207, AC024909.1, ENSG00000279023, INTS4, TOR4A, MGRN1, CLK4, POLB, ENSG00000255050, AC004080.1, VPS39, IDH3G, ENSG00000228236, ENTPD1, PRLR, ENSG00000256969, AL592309.2, RNF216P1, ERICH5, LIMA1, BABAM2,
ENSG00000280222, LY86, AL513304.1, AC096543.1, RNU6-173P, LOC100128079, CADM3, VPS11, AC008667.1, ZNF576, AC106820.4, UROD, SNHG16, KRT18P17, MIR5186, TRBV24OR9-2, ENSG00000196096, SOWAHD, HDHD5, CNBD2, GEMIN2, GINS1, REN, UCP1, IFT57,
RAB11AP2, SNORD115-1, JMJD1C, TRIML2, ENSG00000228804, SPATC1, LINC00305, SPRYD3, ENSG00000259066, XRCC3, ICAM1, STMN1, NBPF12, IGLJ7, AF107885.2, ENSG00000270927, PVT1, GSTM2, ISOC1, MEGF6, BCRP3, ENSG00000253966, PTPRM, STX1A, BLTP3B-DT,
CXXC5-AS1, AC103724.3, NR5A1, TRPV4, ZNF786, RN7SKP279, LYRM7, SLC35D2, UQCC5, AK2, EXOSC1, IRF5, AC083880.1, CCT6B, ENSG00000231980, ENSG00000233367, SCAMP5, ABAT, ENSG00000218586, DPYD, HCG4P8, RNF220, MTCYBP14, GLDC, C10orf105,
WDR93, ENSG00000224208, LINC01845, HNRNPU, ENSG00000279306, SSNA1, AA06, SOCS2, C17orf107, NRXN1, EPB41L2, ZNF615, KLHDC1, BBS1, LIPK, SLA, LOC100419684, MACROD1, LOC100128362, SYT5, C5orf52, COPB2-DT, AK4, DRC5, AC010969.1,
ENSG00000271849, IGFBP4, AC024560.1, PLN, AC093702.1, AC018685.1, ENSG00000233038, INPP5E, NR1I3, MAFA, AP003680.1, APELA, ZNF577, ERF, AL133481.3, RSL1D1, KDM5B, PCDH8, TTLL3, OAS1, CAND2, ENSG00000225510, MLC1, RHEB, PLPPR2,
SLC66A1, MARS1, ENSG00000264174, ENSG00000258790, TBC1D13, ENSG00000229409, PWWP2A, SLC16A1, FZD10-AS1, RANBP6, AL389889.1, MRPL40, A1BG-AS1, ENSG00000257408, ENSG00000214788, PANK3P1, IFITM1, ENSG00000254680, METTL18, TRIM7, FBLIM1, ME2, ENSG00000228201, NFATC2IP, GCM1,
ENSG00000205464, MTMR10, PLEKHA6, ENSG00000232999, MOXD1, MAP2K4, NIPSNAP3A, ACAT1, MUL1, SF3B3, ENSG00000260803, FBH1, LINC03126, SBNO1, RIBC1, NDUFB10P2, LINC01634, FKBPL, CD19, APOL3, SHFL, ENSG00000226314, ENSG00000280032, NUP37, ANAPC10,
PCBP1, ENSG00000228340, SNX19, ZNF702P, AL355526.1, ENSG00000224333, DAG1, NF1P8, ENSG00000232722, AL355482.1, ENSG00000267587, POLA2, CACNA2D4, AC011511.3, MIR153-1, CLDN14, LOC100506405, MBL3P, MAOB, ENSG00000224094, LINC01779, DDAH2, CMTM6, KLF8, LRPAP1,
VPS41, IGFLR1, RN7SL636P, AP001893.1, P3H3, TTLL10, KLF2, AC013403.2, SLC9A8, TMEM183BP, NEK3, CD70, RRP7BP, ACADL, FBXL19, RMDN3, CALY, ZBED5, RNF11, CPNE7, HSD17B12, ETFRF1, SOX13, MIR4664, AL132655.3,
RNU6-144P, RNU2-15P, LINC01089, FTL, ENSG00000255073, MIR4487, NR3C2, TCF15, RNA5SP243, TRIB2, ENSG00000233902, CREB3, ENSG00000259585, SLC18B1, AKAP5, ARAP1, RNF144A, PAX8-AS1, ENSG00000231124, TLK1, AL008638.6, NWD2, ARHGAP31, VAMP5, WDR97,
PRKAG2, AC034102.3, AOAH, ENSG00000280229, TEC, EXOC3L4, AP001020.1, SFPQ, NFAM1, ENSG00000229492, POLR2E, LAMA5, ENSG00000258674, ZNF497, TTN, ZNF8-DT, OSBPL7, ENSG00000273257, CACTIN, HAS2-AS1, ENDOV, NCCRP1, PPP2R3B, HIBCH, SERPINA5,
PSMA1, AL138900.2, RPL6P4, RPH3A, SCARA5, PRPS1, SMOC1, LOC124900245, AL160286.2, SNORA50C, ASB16, PGR, ERCC8, CARS1-AS1, PHYKPL, LINC02848, ELOVL2, ENSG00000222438, ENSG00000225992, PGLYRP2, FEZF1-AS1, ST8SIA4, ATP7BP1, ENSG00000258582, ENSG00000254489,
AC126768.1, MYO1H, ENSG00000267532, PIGS, ZFHX4-AS1, ENSG00000230526, KIF5B, QRICH1, ASIC4, OR6B2, TUBA4B, SNAI2, TMEM232, HACD4, ZNF564, SNX17, ENSG00000224988, AC024619.2, ALDH1L1, GUCY1A2, TFEC, RPL23AP82, NADSYN1, FOCAD-AS1, EIF3B,
RNU6-369P, PAPPA, MAP3K4-AS1, SEL1L3, LINC01516, TIMP3, BARHL1, BDNF-AS, ZSCAN16, PFDN4, RNA5SP339, ENSG00000255968, ENSG00000272994, SPTBN5, SLC38A2-AS1, MCTP1, ENSG00000228935, ALDH3A1, ENSG00000230122, LY6G5C, SEMA6C, LOC107984948, ZNF568, LINC01742, PBX1-AS1,
TLCD2, LINC02453, EPPIN-WFDC6, NRSN1, ENSG00000244573, METTL16, TNFAIP2, TMEM213, RNU7-127P, LIN7C, CENPX, PCNAP4, PHF5A, AC100836.1, CABP7-DT, ENSG00000259707, BECN1, NFE2, ENSG00000270604, LINC02289, SVIP, SH3YL1, ENSG00000226478, RASGRP2, OAZ1,
GFOD3P, TMEM167A, VANGL2, LHCGR, ENSG00000271018, Z96074.1, ENPEP, AL033528.2, CCDC68, IQCK, MSRB1, LARGE-AS1, AL359397.1, ENSG00000280220, ENSG00000232196, UGDH-AS1, WASL, RTP5, ZC3H10, ENSG00000225293, USP39, TCEA2, RAB8A, NUFIP2, KIRREL2,
XAGE-4, BAG6, EVA1A-AS, HMGB1P30, PRSS29P, IGHV1-24, LOC107984851, GRK2, LY96, BTN3A2, ENSG00000243832, FTLP10, SLC16A6, SH2B2, ENSG00000275406, RBM7, MICU2, EPHX4, RNASEK, NMNAT2, ENDOD1, MYOF, TNFSF14, LENG9, RHOXF1P1,
NEAT1, H2BC1, PHLPP2, ENSG00000231150, SLC17A9, DPEP1, ENSG00000254853, EHD2, RPL36P19, MRPS24, ENSG00000277867, ENSG00000244300, LINC01235, ITGA5, LOC100288097, RASIP1, SPATA20, AQP8, NQO1-DT, ENSG00000225122, ENSG00000217801, ENSG00000180071, HAPLN3, AL358333.3, CBR3-AS1,
USP2-AS1, XKR9, NPPA-AS1, DXO, RRP36, AL591222.1, ENSG00000257681, ZNF84-DT, PAEPP1, HCN4, ENSG00000258504, DLG5, RNU4-2, HOXA4, USP19, NUDT21, TENT5C, MSANTD2, SLC15A4, ENSG00000256500, KDM7A-DT, POLRMT, SARS1, ITGAX, ENSG00000270252,
CUL5, C1orf174, RAB13, ENSG00000279220, RIT1, ENSG00000237127, DNAAF1, ENSG00000267314, SAYSD1, RPL26L1, DNAJB3, DUSP26, INSYN1, DFFA, LOC101927608, WWP1, RNA5S17, ENSG00000231529, FAM171A1, AL357033.1, AC092143.2, AKAP6, MIR4520-2, LSR, IRS2,
PIK3CG, HOXC-AS1, CXCL6, SERPINA9, AXIN1, RPL15P3, CLEC4OP, TPBGL, ENSG00000235120, RPL7AP29, CNTN2, ENSG00000257545, ENSG00000213400, ALPK2, ENSG00000270593, KIAA0040, FGF4, SS18, AC104463.1, ENSG00000259269, AL592402.1, LOC124902826, CPT1C, AL157904.1, IFI30,
SFXN1, MED28, CCNA2, ENSG00000280122, GPR20, ENSG00000254938, ESRP2, B9D2, SHPK, FAM120B, ENSG00000283265, AC091045.1, AC092675.2, OTUD4, RPL31P42, SYNJ2, MIR5707, DMRTA2, KNOP1, DSP, AC020558.1, RNU4-50P, ENSG00000214141, AC005486.1, TRGV4,
PRKCB, LIMK2, MIR183, PNCK, SLC25A51, COPZ1, TOMM34, CRYBB2, LCORL, STARD3NL, USP31, STEAP3, KRT18P44, STH, SBF1, TMPRSS11B, FAM163A, LOC100130587, UBQLN1-AS1, FAM89A, LSM3, STRAP, ZSWIM2, ENSG00000228839, AC096577.1,
PSMB8-AS1, CACNB4, ACAP3, SHARPIN, AC087318.1, ENSG00000215440, RNASE11-AS1, CNTD1, AC144836.1, LOC102723324, MIR155HG, LRP5, CDC37, WDR26, RNU6-230P, SRSF12, ENSG00000261054, ENSG00000273674, COL6A3, AC053503.4, ENSG00000269859, PCOLCE2, ENSG00000224555, ENSG00000213174, R3HDM2,
PRPF39, SNX15, L34079.2, STK35, ICAM5, CCNH, CALM2, PIGO-AS1, AC108868.1, QPCT, AC074344.2, ENSG00000214223, WIPF3, SEC24A, HSPA5, AC110921.1, TDRKH, DEPDC1, VMA21, RNU6-952P, ENSG00000270989, TSPAN18-AS1, TST, ENSG00000255921, TTC9,
TMPRSS15, RPS27, ENSG00000248397, FER1L6-AS1, C2CD5, RBM15B, RAD9A, DPY19L3-DT, CRHR2, MIR7854, EIF2A, MRPL34, AC104964.2, ASCL5, LAMC1, ENSG00000260184, SLC44A4, SARS2, LRRC28, LETM2, TSSK3, COPS8, MT-TV, PLEKHJ1, AC061961.1,
ENSG00000232298, PNMT, DDIT4L-AS1, SCRN1, ENSG00000214889, WNK2, EIF4E3, ZNF582-DT, PRXL2C, LOC101927572, TXNDC9, NQO1, ETFB, NDUFB11, ECI2, ENSG00000267742, PRPF40A, RGS22, HHIP, ZZZ3, ENSG00000215388, ENSG00000278104, SPC25, TMEM52, LINC01844,
LINC01072, MIR526A1, TIGD1, KRT33A, ZNF586, ARL14EP, MIR4519, KBTBD11, ENSG00000272192, CREG2, SLC67A1, GRIK1, FAM174A, CCDC196, TIFAB-AS1, MIR3972, OXR1, TRBV22-1, LINC01201, ENSG00000186448, MIR4302, ANKFN1, APEX1, S100A1, UPK1B,
BEND6, MTA1-DT, RN7SL359P, AC006538.1, NXNL1, RARRES2, EMX2, ENSG00000159712, SMAP2, PDZD7, AC016588.1, DACT3, SLC7A4, RPS27AP19, ENSG00000235988, ATP23, ENSG00000242162, KDM8, CFD, AC097372.4, SLC4A11, BRD8, PALB2, LINC02955, LINC02139,
ENSG00000279689, ARHGEF10, CAPN1, UBAP2L, HTR2C, ENSG00000229389, ENSG00000256540, FXYD4, TEDC2-AS1, ADGRE5, FAM8A1, ENSG00000223704, ENSG00000226989, PSMG2, GCKR, CLDN9, AC009118.1, OR9A3P, CYB5R2, BAIAP2L1, MAPRE3, EHHADH, SLC6A8, BOC, CCDC194,
ZNG1A, MIR5091, TRIM46, GSG1, LRATD2, PPP1R9B, PIAS4, PLPPR4, SACK1F, MIR548AW, FBXO47, HOXC5, SOST, LINC02521, CDK5, ENSG00000197376, AC008700.1, AL031275.1, ZNF780B, THEM6, JMJD4, ENSG00000261804, HEXIM2-AS2, DHX37, RNA5SP433,
DACH2, AL161638.2, FSCN1, ENSG00000249069, SKOR1-AS1, KRT18P15, FOXD3, UGGT2, ENSG00000228081, FBXW11, SLC12A2, MPC1, SOD2, AL591848.4, UBAP1L, AC107958.3, LGALS3BP, BMP3, STOML2, LINC01097, DUS1L, DPEP3, AL031848.1, HEMK2, CDKN1B,
NCF4, PRPSAP1, ENSG00000228144, LINC01305, AC012358.3, Z97205.2, RPP21, MCM5, AC016877.3, POLK, ENSG00000257513, ZNF675, SLC38A11, MTRES1, QDPR, ENSG00000229626, SOX17, SLC5A4, VWA1, LIF, INPP4A, U2AF2, LINC01003, SV2C, AKIRIN2,
FGD2, AC018635.2, ENSG00000235559, ENSG00000235790, EDEM3, TGILR, ABCD1P2, EN2-DT, NSMCE2, NECTIN1, ENSG00000237298, ENSG00000119812, REEP4, RNF149, ENSG00000237499, ATAD1, PKD1L2, RAPGEF5, RNU1-80P, ZNF830, CNTNAP5-DT, MAST2, POLR2C, SLC17A3, ZNF398,
MIR9-1HG, ENSG00000257839, NFKBID, PAXBP1-AS1, ENSG00000269681, RPS11, WEE2-AS1, DUSP15, ENSG00000213964, ENSG00000249003, AC004825.2, TIMM21, BIK, WASF5P, CTXN2, NEMP2-DT, AC093010.2, ENSG00000270542, COX6B2, CHPF, ROMO1, SPATA31G1, ANXA3, USP6NL-AS1, GUSBP1,
SAMD8, MIR3185, SNX3, ENSG00000243939, LIMD2, ZNF793-AS1, PIGP, DICER1, LOC105376060, RNA5S12, RPS4Y1, LRGUK, HSPA1A, ACKR3, COQ7-DT, SNORA59A, ENSG00000278773, KIAA0232, UBA7, WDR77, ATF1, TUBA4A, ENSG00000259664, MIR4497, PSMD7,
ENSG00000283065, ZNF706, TMEM17, LINC01766, DBET, PABPC4L, STK4, TMEM51-AS1, CARD10, AC053503.5, KCNIP4, EPB41L4A-DT, NDUFB8P1, ENSG00000223313, SLC26A2, TRIM31, SHISAL2A, ASNSD1, ZFAS1, AL353771.1, CORO1C, COL17A1, AC006299.1, FAU, PHF1,
AP002505.1, RALGDS, Z97192.1, LOC100419761, KIDINS220, TBC1D20, PKP1, NDUFA11, MAML2, ENSG00000250984, ANKRD20A8P, FBXL20, KMT5A, KRT18P23, ZWILCH, LYSET, DENND2C, ENSG00000279212, CLCN3P1, EGFR, TTI2, PEG3, BTBD17, ENSG00000144455, LRRC77P,
TRAPPC6A, AC023078.1, GRM7-AS3, ZNF396, NRP2, RBM33, KMT5B, MSR1, LOC124904582, AC097451.1, LOC101927702, SCTR-AS1, COPS3, LINC02611, TAB2, ENSG00000239227, ADRB2, AC073342.2, AC133065.1, SCART1, ENSG00000249216, LOC124900481, OR7C2, DYDC2, AC005614.1,
CD27, MT3, RNA5SP309, CHKB-DT, ENSG00000231536, KIFBP, MTNAP1, SLC25A13, GP5, ENSG00000244619, NFIB, EFHB, TLX3, NANOG, MTND5P11, ENSG00000280057, ARHGAP31-AS1, RPL31P15, CAMKMT, ATXN7L3B, C1QTNF2, ENSG00000279121, TMEM218, AC130710.1, ZAN,
GOLGA1, SEPTIN6, SNU13, IGF2BP2-AS1, AL512408.1, TLR3, ENSG00000269552, MGAM2, SLC5A9, PALM2, GAL3ST1, ENSG00000230612, MAPKAPK3, SEC22A, MMAB, TMEM132D-AS1, MPI, BCL2L11, ACTE1P, ENSG00000229582, FBN2, TGM5, AC007879.4, ARL2, RESP18,
AC004147.1, RNU6-85P, LINC02721, LINC02047, LINC01359, NARF, CNGB1, PAPPA2, LINC00472, IFNAR2, UQCC4, MAP4K2, HOXD3, RASSF1, IER2, TEAD4, TCP11L2, ADM2, MICOS10, MIR449C, CACFD1, KRT27, AP5M1, AL512413.1, SCN4B,
IL6ST-DT, AL160408.2, RD3, KRABD3, AL645941.3, ENSG00000244560, HNF4A-AS1, SLC13A2, ENSG00000280177, CHCHD2, AC068987.1, BUB1B, ZNF98, DTWD2, PRAP1, MEIS3, ENSG00000276100, RELN, SPAG17, ENSG00000230764, MYCNOS, INHA, ENSG00000213297, HNRNPD, BICC1,
LINC01215, ENSG00000281248, ENSG00000240040, TRIM34, MIR3168, EXOSC5, RHPN2, BUB3, AC096759.2, KANSL1L, LINC01549, SLC35D3, ENSG00000262660, CALM3, SLC12A5, LAMA4, LRRN4CL, ENSG00000267629, ENSG00000283233, DLEU1-AS1, AREG, SUMO2P19, FBXO5, MIR496, ENSG00000232600,
PCK2, AC078880.4, CACNA1B-AS2, TRAM1L1, RTTN, ZFP62, PTPN12, TTC5, RTL10, ENSG00000279813, PGM5P2, LINC00578, FBXO45, ZCCHC24, SMC4, GIN1, SHLD2, BNC2-AS1, RNVU1-22, ENSG00000268744, ELOVL4, SOCS2-AS1, ENSG00000259059, MEF2C-AS2, ENSG00000228481,
DMAC2L, AC009269.5, GOLGA8B, PAQR4, SMAD6, ENSG00000261485, SLC38A8, LAMB2, LOC105370455, NDUFA6, PMM1, LOC105370921, ZFP30, TMEM135, MIR548C, LINC02043, TRD-AS1, TIGD2, SLC12A5-AS1, SPO11, KPTN, AC093458.1, NME2, RN7SL198P, CACNA1D,
AL136307.1, HSPA5-DT, TTTY14, HDAC8, NME2P2, AC005225.2, NXPH3, GPX7, FOLH1B, AC100803.3, FAM204A, RNU5E-7P, GS1-279B7.1, RBKS, FRRS1, LSM10, PTPN18, A4GNT, PSMA3, RNU6-237P, ENSG00000256847, AL138918.1, TSNAX-DT, ENSG00000275915, TSPEAR,
GNPDA1, CPB2-AS1, MARCHF5, LOC101929566, KIR3DP1, SPRR2C, RPL17P30, TAAR6, COA8, ENSG00000259208, AC245052.1, AGMO, AC068790.5, MCM3AP-AS1, TAF1A, SYNDIG1L, PIN4, ENSG00000283518, FOXD4L4, AC023906.3, AC026320.1, TTL, ANKRD6, CENPPP1, IGKV1D-33,
SPINT1-AS1, GPC5, RSBN1, ENSG00000267082, LOC124906892, ENSG00000267422, TINF2, AL132712.1, MIR760, ITPRIPL1, SDCBP2-AS1, MS4A8, GABRG3, PPP1R14D, BCOR, PEAR1, TLE7, AC087664.1, AL449423.1, STX18, ENSG00000279965, SLC35G2, ENSG00000277460, KLHL9, BRINP3-DT,
TNFRSF25, CGREF1, HAVCR1, AC096759.1, SH3RF3, LOC389602, CALCB, RSBN1L, SLC30A6-DT, MAP3K9, ZNF407-AS1, TDRD10, ENSG00000239559, MIR5571, RNF213, PPM1K-DT, GRM5, GTF3C6, BROX, TRIM67-AS1, ENSG00000280110, OPN4, SMARCAD1, SH2B3, ENSG00000259319,
LOC105375610, AL441943.1, ENSG00000227799, NDUFS3, GINS4, TSHR, KCNC2, ENSG00000283228, HTR1B, APTR, ENSG00000214559, SBNO2, ISOC2, API5, ENSG00000262481, SLC18A2-AS1, ENSG00000234871, SHD, ZNF365, PFN2, SNORD3J, REG4, RFC1, ENSG00000258457, RPS10P30,
RAB5A, IFFO1, MIR5787, ZIC1, EDIL3, TBC1D25, CHRNA7, ALS2, XRN2, ENSG00000278026, LOC283299, AC004895.1, SLC2A6, ENSG00000237363, NPW, SRGAP3, ENSG00000268869, ZMYND11, ENSG00000235201, BUD23, UBE2Z, AC090844.2, AC004461.2, TUNAR, ENSG00000235369,
IGLV3-17, RAB5C, AC009487.1, AC009127.1, SNX29, RBM15-AS1, AC073842.2, FIGNL1, HES2, ARHGEF18, ATP8B1, SP7, NRG1-IT1, LOC105372480, ENSG00000261369, POLR2H, FREM2, VPS37B, CA13, FAM86FP, ENSG00000228952, KRTAP5-10, KRT7-AS, GOLGA2, NAT9,
AL391704.1, ENTPD2, SMU1, LOC124904242, UPF3A, AL133481.1, ZDBF2, MMP24OS, HNRNPF, NOXO1, CRHR1, POMK, ENSG00000255170, MAP3K6, PRAMENP, AL133342.1, PRXL2B, RAB32, HDAC2, MIR208B, ENSG00000258425, FKTN, ID1, AP003393.1, ENSG00000281808,
PI4KB, DPY19L2, POGLUT1, ENSG00000149443, ELOF1, AC091027.1, SH2B1, GIRGL, AC134312.2, ENSG00000280151, SUSD1, SLC9C1, TMEM92-AS1, ATP6V0E1, NDFIP2, ATG4B, BEST3, DYNLL2-DT, LINC01962, RBM26, ENSG00000248278, MIR4752, MIR548AG2, FLJ13224, MIR7843,
SYNGR3, TMEM245, IRF9, NIBAN2, ENSG00000242507, PAX7, MAML3, MIR4488, PRKCZ, MRC2, PCDHGA10, SNHG8, NECAB1, CACNA1F, CMYA5, ADGRE2, TLE1, ENSG00000272195, AC126696.1, SELENOK, ENSG00000272407, TMSB4XP4, SLC6A12-AS1, PHPT1, ARMC8,
SEC23B, RPL13P5, SIAH2, DCPH1, SIPA1L3, PTOV1, AP003100.1, BTBD3, ENSG00000272822, LINC00605, RMI1, CBARP, BCO2, RPS15AP15, PPFIA1, RECQL4, GRP, ENSG00000182965, HIST2H2BB, TRAJ60, TPT1, KLHL17, MIR4783, PURB, ENSG00000253266,
VPS35, SMG6, TYRO3, NME7, EXOSC10, AL590644.1, RNU6ATAC12P, LYZ, ADAM23, LDLRAP1, RHOQ, LOC105373974, ARID4A, TMEM167B-DT, WDFY1, UGT1A4, ENSG00000255292, ENSG00000278144, ENSG00000224144, ENSG00000231471, MCMDC2, MIR556, ENSG00000250074, ENSG00000264714, ENSG00000261349,
ALDH7A1, AC008742.1, TRBV7-5, LOC124903667, LOC105373888, SYK, RXRG, ENSG00000177738, CMTR2, PTCHD1, TOR1AIP1, FBXL17, WDR89, LINC01074, TTC29, SP5, CPVL-AS2, ENSG00000279906, AC004494.1, EPOR, RNF34, TMEM182, LINC00926, LY6H, WDR76,
ENSG00000258224, LINC00240, MAP3K2-DT, UAP1L1, SUCLG1, CAV3, AK5, LLGL2, RAB11FIP2, BCORL1, AC013480.1, METTL21A, FAM138B, TNKS2, PCDH17, NCSTN, RRP7A, RB1-DT, BCDIN3D, RNA5SP440, VPS72, ENSG00000240063, RNA5SP377, AC233280.1, MTMR9LP,
MAEA, C2CD2L, KIAA1191, RPL21, AC114781.2, AC147067.1, ENSG00000234020, CDHR5, PAIP1P1, ENSG00000229666, RET, RAB34, CFAP44, FRMD5, ENSG00000273933, CLK3, ENSG00000260924, VPS35L, ENSG00000271284, AC011396.1, ENSG00000259675, STIL, SMAD5, C3orf70, ENSG00000269110,
ADISSP, DYNC1I1, LOC101929538, AMIGO1, TWF2, ENSG00000226465, CCDC40, AL161756.1, XPA, ADAM3A, ENSG00000261717, ENSG00000227817, PTCD2P2, SEC14L1P1, AC011474.2, MEST, TXN, BX539320.1, SPON1, RPS6KA5, TAPT1-AS1, CCNG2, FANCM, NXNL2, ENSG00000267121,
MIR1228, ENSG00000279630, BEX5, TRBV12-1, KIF26A, LINC02241, CLTCL1, ENSG00000271609, EIF2AP4, RAET1L, AC003991.1, FAM3C, ENSG00000262898, RNF4, GRM8, AP002856.2, SNAI3-AS1, ENSG00000228350, DEDD2, TOM1L1, SLC37A3, WLS, SALL4P5, CEACAM21, RBM26-AS1,
FAM76A, C10orf88B, ENSG00000204071, ENSG00000267280, AL133453.1, AHRR, LY86-AS1, NFU1, MTERF3, RNA5SP486, ENSG00000279359, FOXS1, EIF4ENIF1, IAPP, ZFAND1, LSM14A, ENSG00000262879, Z97653.1, DTD2, ENSG00000238254, ENSG00000267396, GSC2, TAFA5, ENSG00000278635, TBXT,
MIR4436A, ENSG00000204584, PPP2R5E, TMEM192, OPTC, DUX4L26, DISP3, EPCAM, H2AC15, TNNI3, SACK1A, EXD1, CSHL1, ENSG00000277357, IRF8, ZNF513, RUVBL1-AS1, RNF128, CSE1L, TBX6, COX7B, SLC25A3, ABCA13, ENSG00000280087, LOC100420254,
KCND1, BOD1, CEBPB, ENSG00000225427, LOC100996437, KLK15, PSMD3, ENSG00000256206, AF213884.3, MGA, ENSG00000225463, ENSG00000255933, TMEM132C, RN7SKP216, TMEM177, NFS1, ACAD11, ENSG00000258744, MIR130AHG, ZNF580, TEX30, LATS2, FOXA1, AC005013.1, STAM,
ENSG00000224826, ADAP1, SACS, PTGES3P4, WIPF1, SUMF2, ENSG00000235785, RN7SL815P, UBE2Q2P9, AC092327.2, ENSG00000270412, IGKV2D-29, SLC26A7, ENSG00000264527, ENSG00000283151, FUT6, ENSG00000248235, SCYL2, LOXL2-AS1, PLA2G4C, SMTNL1, LOC124905176, LOC105375924, ECT2L, CPQ,
BUD13, TRGV3, ENSG00000241103, ENSG00000256385, CDHR2, ENSG00000248334, HOXC-AS2, MIR3659HG, AZIN1, ENSG00000271253, VSTM2L, AP001160.2, EGR2, TMEM144, EFNA4, RPS6KA2, RN7SKP141, SOX8, NDUFB1, RN7SKP167, RNA5SP306, GAR1, CDR2-DT, MFSD1, PPP1R21,
B3GNT8, BBOX1, IWS1, AL499627.1, CTTN, FIBIN, ENO2, C3orf18, LOC105371200, ANKRD7, CAV1, NLRX1, TRBV5-4, TMPRSS12, SNORA24B, ENSG00000236017, LOC105378333, FSCN2, ENSG00000229204, ENSG00000259054, IL4R, KANTR, SRRM4, IGHV4-4, SH3D19,
ALG1L2, HDDC2, TCERG1P2, MIR762HG, ENSG00000280429, ENSG00000228265, FBXO34, ANP32E, JAGN1, MIR99B, AL031710.2, INTS1, H1-0, ENSG00000276229, PDGFA-DT, ENSG00000260545, M1AP, ZNF772, S100A14, MIR551A, PAX6, AC004597.1, AL359962.2, NUP210P1, ENSG00000256632,
CSPG4, ACKR2, ENSG00000239435, AC116903.1, NOL4L-DT, PUS3, DYM, CREB3L1, CDK2, SRP14-DT, NRG1, PCYOX1L, SERPINB5, LUZP2, ENSG00000280046, AL161757.5, ENSG00000224187, TAF1B, RNU6-656P, RNU6-757P, ASF1B, RPS20P29, ENSG00000238166, AZGP1P1, CELF2,
RPS21P6, LRSAM1, SCFD2, REG3A, LINC02368, CCDC107, ACO1, LINC00602, TMEM170B, RPL39L, PAFAH1B1, LY6E, ITPRIP, LCP1, S1PR2, PAXIP1, ENSG00000283196, CRLS1, KDELR3, KPNA5, LINC02404, RNASEK-C17orf49, HIGD2B, MARK4, NAGPA-AS1,
ARHGAP29, ENSG00000280153, CACNA1I, DLX3, TCEAL5, FUZ, ENSG00000257915, TIAM2, ATF6-DT, ANKRD33BP8, IGKJ2, ARHGAP45, CHEK2P2, LOC105373100, SMBD1P, AP5B1, MIR593, ATG3, ENSG00000271105, PIGT, CFLAR, DLST, JKAMP, AP4B1, C2orf76,
BCL6, GRSF1, MNX1-AS2, HPN, AL353608.1, ENSG00000229694, YIPF3, RPS2P23, ENSG00000276398, ACVR2B-AS1, OTX2-AS1, RN7SL826P, LPCAT1, LOC105369329, PRMT2IP, SRP14P2, PSME3IP1, AC012508.1, ENSG00000283577, ENSG00000271365, ENSG00000273004, CST6, MIR4441, PAXBP1, CHRNB4,
FMC1, WRNIP1, ENSG00000235062, PROS1, PDCD6IP, RPS6KA1, REL-DT, RPS6P19, ENSG00000251482, AC104794.2, RAB42, IL36G, RPL36AP46, RN7SL229P, LOC124901051, AP000821.1, E2F6, ENSG00000273106, ENSG00000237874, AP004609.3, SLC26A5-AS1, ZNF618, SRR, CLEC4G, YEATS4,
MFF, BNIP2, RBM14-RBM4, ACVR2B, RGS10, ENSG00000278041, MIR6499, KCTD5, HOXC12, CUL9, ENSG00000234775, TBC1D8, KLC2, C1RL, THAP1, LHX2, IGHJ2, DCTN3, LINC01940, COL6A4P1, ST6GAL2, VPS33A, KCNA3, LINC00567, CCDC177,
SEC61B, CACNB2, ZNF778, RCN3, ENSG00000260104, GATA4, FAM234B, PRKACG, ENSG00000223935, ENSG00000274732, ASGR1, LNC-LBCS, UHRF1, MALT1-AS1, CXCL1, E2F2, ENSG00000206549, AL161668.4, UBAC2-AS1, PELATON, IGHV2OR16-5, CEBPA, SCD, AC010761.1, AC243967.3,
STARD7, MIR4477A, TRBV5-5, PTENP1, ACTR6, RN7SKP147, AC092807.3, ENSG00000279086, MAP4K4, ENSG00000262801, FKBP7, DOCK6, USP37, SMIM14-DT, SEC16A, SLC31A1, ENSG00000232874, AC024587.2, LOC124904613, AL109976.1, ENSG00000279716, DECR2, C3orf52, COMMD6, CD300LD-AS1,
ENSG00000279259, PDE6B, ZNF672, SLC4A8-AS1, ADAM17, UBA1, C1QB, AL645924.1, CYB561D1, COL4A6, ENSG00000283445, RASD2, IGKV1-12, ASPH, RALY, AC027243.2, IGHD2-2, AC076968.1, TFG, ENSG00000231584, SNORD118, NSMF, ZNF260, PRPF39-DT, ENSG00000253665,
ENSG00000213344, UTP6, MIR6816, CSTPP1, SLC25A30, RBP7, ENSG00000265916, LINC01426, ZBTB33, LOC124903398, ZNF18, ENSG00000280338, PTN, MRPS34, OGDH, AC009478.1, SLC4A5, AL353699.1, SLIRP, LOC100422399, SPECC1L-ADORA2A, LZIC, NAB2, YIPF1, NEK10,
POLD1, AC242426.2, TXN2, MED22, AC011516.1, FAM180A, ITGB1BP1, ENSG00000259558, LOC124900329, GALNTL6, PGPEP1, ENSG00000255663, SNORD3G, TLL2, TBC1D2, COL1A2, C3, SLIT2, MRPS23, NBAS, FAAH, ZNF620, ZDHHC1, EEF1AKMT3, ENSG00000279635,
PLPP5, TMEM258, TANGO6, TRAJ28, NHLRC2, CNOT2, AL355001.2, AC005753.1, APPL1, ATP6V0D2, DGKE, ENSG00000255517, LRP6, AC002310.2, USP24, IFT70B, HINFP, ZNF736, EMP3, MRPL47, FANCG, NAA25, AC079988.1, WDR48, SYDE2

Factor: SUZ12 (SUZ12 polycomb repressive complex 2 subunit)
